# translation reinitiation

Organism: Drosophila melanogaster
Source: Gene Ontology annotations
Aspect: biological process
Evidence codes: IBA biological aspect of ancestor; IDA direct assay; IEA electronic annotation; IGI genetic interaction; IMP mutant phenotype

A gene-specific translational control mechanism where the small ribosomal subunit remains attached to the mRNA following termination of translation, then resumes scanning on the same mRNA molecule and initiates again at a downstream start site. Reinitiation depends on de novo recruitment of the ternary complex that is required to recognize the next AUG codon.

Genes annotated directly (5):
- DENR (Density regulated protein): involved in, IDA PMID:25043021; IBA; IEA
- eIF3a (eukaryotic translation initiation factor 3 subunit a): involved in, IBA
- MCTS1 (Malignant T cell amplified sequence 1): involved in, IDA PMID:25043021; IMP PMID:38000373; IBA; IEA
- nocte (no circadian temperature entrainment): involved in, IMP PMID:38000373
- Rack1 (Receptor of activated protein kinase C 1): involved in, IGI with nocte PMID:38000373

Identifier: GO:0002188
Parent terms: is a cytoplasmic translational initiation
